Compound: DROMETRIZOLE
Species: Homo sapiens
Database: Probes & Drugs

Targets (4):
- LMNA (lamin A/C): biochemical pActivity 6.2
- NPC1 (NPC intracellular cholesterol transporter 1): biochemical pActivity 5.5
- PHKA2 (phosphorylase kinase regulatory subunit alpha 2): biochemical pActivity 4.7
- RAB9A (RAB9A, member RAS oncogene family): biochemical pActivity 5.5
